Thyroid hormone receptor (THR)
Therapeutic Target Database, clinical trial target



Drugs by highest clinical status
Phase 1: B7-2/GM-CSF (agonist)
Terminated: KB-5359 (modulator)
Investigative: GC-14 (antagonist); NH-3 (antagonist); NH-4 (antagonist); Neplanocin A (antagonist)
